Organism: Escherichia coli K-12
Source: Gene Ontology annotations
Aspect: biological process
Evidence codes: IBA biological aspect of ancestor; IDA direct assay; IEA electronic annotation

Genes annotated directly (1):
- napD (NapA signal peptide-binding chaperone NapD): acts upstream of or within, IDA PMID:17901208 | involved in, IBA; IEA

GO term: negative regulation of protein transport
Any process that stops, prevents, or reduces the frequency, rate or extent of the directed movement of a protein into, out of or within a cell, or between cells, by means of some agent such as a transporter or pore.
Identifier: GO:0051224
Synonyms: down regulation of protein transport; down-regulation of protein transport; downregulation of protein transport
Parent terms: is a negative regulation of transport; is a regulation of protein transport; is a negative regulation of protein localization; is a negative regulation of establishment of protein localization
Regulates: negatively regulates protein transport
